Organism: Mus musculus
Source: miEAA, GO Annotations indirect mature

microRNAs (1):
mmu-miR-105

microRNA set: nitric oxide transport (GO:0030185)
